Organism: Homo sapiens
Source: Gene Ontology annotations
Aspect: biological process
Evidence codes: IBA biological aspect of ancestor; IDA direct assay; IEA electronic annotation; IMP mutant phenotype; ISS sequence or structural similarity; TAS traceable author statement

Genes annotated directly (17):
- AUP1: involved in, IDA PMID:24039768
- BSCL2: involved in, IMP PMID:19278620; IBA
- CIDEC (cell death inducing DFFA like effector c): involved in, IMP PMID:20049731
- FAF2 (Fas associated factor family member 2): acts upstream of or within, IMP PMID:23297223
- FITM1 (fat storage inducing transmembrane protein 1): involved in, TAS; IEA; ISS PMID:18160536
- FITM2 (fat storage inducing transmembrane protein 2): involved in, TAS; IEA; ISS; ISS PMID:18160536
- HILPDA: involved in, TAS
- HSD17B13 (hydroxysteroid 17-beta dehydrogenase 13): involved in, TAS
- LDAH: involved in, IBA
- PLIN5 (perilipin 5): involved in, ISS; IEA
- PNPLA2 (patatin like domain 2, triacylglycerol lipase): involved in, IBA; IEA
- PNPLA3 (patatin like domain 3, 1-acylglycerol-3-phosphate O-acyltransferase): involved in, IMP PMID:23398201
- PPIA (peptidylprolyl isomerase A): involved in, IMP PMID:21711559
- PPID (peptidylprolyl isomerase D): involved in, IMP PMID:21711559
- RAB18 (RAB18, member RAS oncogene family): acts upstream of or within, IMP PMID:24239381 | involved in, IBA
- RAB3GAP1 (RAB3 GTPase activating protein catalytic subunit 1): acts upstream of or within, IMP PMID:24239381
- TSPO2 (translocator protein 2): involved in, ISS; IEA

Further genes annotated to more specific terms (21):
- PLIN2 (perilipin 2)
- PRKAA2 (protein kinase AMP-activated catalytic subunit alpha 2)
- CDS1 (CDP-diacylglycerol synthase 1)
- DAB2IP (DAB2 interacting protein)
- PLIN3 (perilipin 3)
- RNF213 (ring finger protein 213)
- CDS2 (CDP-diacylglycerol synthase 2)
- CIDEA (cell death inducing DFFA like effector a)
- CHKA (choline kinase alpha)
- MOSPD2 (motile sperm domain containing 2)
- PRKAA1 (protein kinase AMP-activated catalytic subunit alpha 1)
- PISD (phosphatidylserine decarboxylase)
- KAT5 (lysine acetyltransferase 5)
- LDAF1
- ADIG (adipogenin)
- SMIM22 (small integral membrane protein 22)
- PLA2G4C (phospholipase A2 group IVC)
- CIDEB (cell death inducing DFFA like effector b)
- SQLE (squalene epoxidase)
- RAB40C (RAB40C, member RAS oncogene family)
- ZFYVE1 (zinc finger FYVE-type containing 1)

GO term: lipid droplet organization
A process that is carried out at the cellular level which results in the assembly, arrangement of constituent parts, or disassembly of a lipid particle.
Identifier: GO:0034389
Synonyms: adiposome organization; lipid body organization; lipid particle organisation; lipid particle organization
Parent terms: is a organelle organization
Child terms with annotated genes: lipid droplet formation (17); lipid droplet fusion (5); lipid droplet disassembly (7)
